Organism: Homo sapiens
Source: Rat Genome Database disease ontology annotations
Evidence codes: IAGP association of genotype and phenotype

Genes annotated directly (1):
- IFNAR1 (interferon alpha and beta receptor subunit 1): IAGP from ClinVar; IAGP from ClinVar PMID:16199547; IAGP from ClinVar PMID:25741868; 1 more | susceptibility, IAGP from OMIM

Disease: immunodeficiency 106
A primary immunodeficiency disease that is characterized by increased susceptibility to viral infections beginning in infancy or early childhood and that has material basis in homozygous or compound heterozygous mutation in the IFNAR1 gene on chromosome 21q22.
Identifier: DOID:0061075
Synonyms: IMD106; immunodeficiency 106, susceptibility to viral infections
Parent terms: is a autosomal recessive disease; is a primary immunodeficiency disease
